# abnormal membrane organization during nitrogen starvation

Organism: Schizosaccharomyces pombe
Source: PomBase single-locus phenotype annotations

A cellular process phenotype in which cellular membrane organization is abnormal when the cell is subject to nitrogen starvation.

Genes whose perturbation gives this phenotype (1):
- fcp1 (RNA polymerase II CTD phosphatase Fcp1): fcp1-R223K (amino_acid_mutation, Not assayed or wild type, microscopy) PMID:19366728

Identifier: FYPO:0001014
Synonyms: abnormal cellular membrane organization during nitrogen starvation; abnormal membrane organisation during nitrogen starvation; abnormal membrane organization during nitrogen depletion; abnormal membrane organization during nitrogen deprivation
Parent terms: is a abnormal membrane organization
